autosomal recessive nonsyndromic deafness 67
Mus musculus, Alliance of Genome Resources disease annotations

An autosomal recessive nonsyndromic deafness that is characterized by prelingual onset with severe to profound, stable hearing loss and has material basis in mutation in the LHFPL5 gene on chromosome 6p21.

Identifier: DOID:0110518
Synonyms: autosomal recessive deafness 67; AUTOSOMAL RECESSIVE NONSYNDROMIC HEARING LOSS 67; DFNB67; LHFPL5-RELATED CONDITION
Parent terms: is a autosomal recessive nonsyndromic deafness
Evidence codes: IEA electronic annotation

Associated genes (3):
- Lhfpl3 (lipoma HMGIC fusion partner-like 3): implicated via orthology, IEA based on Tmhs (Dme)
- Lhfpl4 (lipoma HMGIC fusion partner-like protein 4): implicated via orthology, IEA based on Tmhs (Dme)
- Lhfpl5 (lipoma HMGIC fusion partner-like 5): implicated via orthology, IEA based on LHFPL5 (Hsa), Tmhs (Dme)
